Organism: Homo sapiens
Source: Harmonizome dataset HMDB Metabolites of Enzymes
Set type: metabolite
Association: protein-metabolite associations by manual literature curation
Measurement: association by literature curation

Genes (34):
- APOA1 (apolipoprotein A1)
- APOA4 (apolipoprotein A4)
- APOA5 (apolipoprotein A5)
- APOB (apolipoprotein B)
- APOC3 (apolipoprotein C3)
- APOE (apolipoprotein E)
- CD36 (CD36 molecule (CD36 blood group))
- CEL (carboxyl ester lipase)
- CES1 (carboxylesterase 1)
- CETP (cholesteryl ester transfer protein)
- CPT1A (carnitine palmitoyltransferase 1A)
- CPT1B (carnitine palmitoyltransferase 1B)
- CPT2 (carnitine palmitoyltransferase 2)
- DGAT1 (diacylglycerol O-acyltransferase 1)
- DGAT2 (diacylglycerol O-acyltransferase 2)
- LIPA (lipase A, lysosomal acid type)
- LIPC (lipase C, hepatic type)
- LIPE (lipase E, hormone sensitive type)
- LIPF (lipase F, gastric type)
- LIPG (lipase G, endothelial type)
- LPL (lipoprotein lipase)
- MGLL (monoglyceride lipase)
- MOGAT1 (monoacylglycerol O-acyltransferase 1)
- MOGAT2 (monoacylglycerol O-acyltransferase 2)
- MOGAT3 (monoacylglycerol O-acyltransferase 3)
- MTTP (microsomal triglyceride transfer protein)
- P4HB (prolyl 4-hydroxylase subunit beta)
- PLB1 (phospholipase B1)
- PNLIP (pancreatic lipase)
- PNLIPRP1 (pancreatic lipase related protein 1)
- PNLIPRP2 (pancreatic lipase related protein 2 (gene/pseudogene))
- PNPLA3 (patatin like domain 3, 1-acylglycerol-3-phosphate O-acyltransferase)
- PNPLA4 (patatin like domain 4, phospholipase and triacylglycerol lipase)
- SLC27A1 (solute carrier family 27 member 1)

Gene list: TG(20:3n6/22:4(7Z,10Z,13Z,16Z)/22:6(4Z,7Z,10Z,13Z,16Z,19Z))
Link: http://www.hmdb.ca/metabolites/HMDB53915
